Gene set: MP_ABNORMAL_SKELETAL_MUSCLE_FIBER_TRIAD_MORPHOLOGY
Species: Mus musculus
Database: MSigDB 2026.2.Mm, Mammalian Phenotype Ontology
Description: any structural anomaly of the skeletal muscle fiber structure comprised of the transverse tubule and the two associated terminal cisternae; each fiber normally has thousands of triads
Exact source: MP:0009411

Members (5):
Ank1, Jph1, Ryr1, Sypl2, Trdn
